# primary ciliary dyskinesia 20

Organism: Xenopus tropicalis
Source: Alliance of Genome Resources disease annotations
Evidence codes: IEA electronic annotation

A primary ciliary dyskinesia that is characterized by autosomal recessive inheritance with outer dynein arm defect, infantile onset of chronic sinopulmonary infections, and variable occurence of laterality defects and has material basis in homozygous or compound heterozygous mutation in the CCDC114 gene on chromosome 19q13.

Associated genes (1):
- odad1 (outer dynein arm docking complex subunit 1): implicated via orthology, IEA based on ODAD1 (Hsa)

Identifier: DOID:0110625
Synonyms: CILD20; CILIARY DYSKINESIA, PRIMARY, 20, WITH OR WITHOUT SITUS INVERSUS; ODAD1-RELATED CONDITION
Parent terms: is a primary ciliary dyskinesia
